Compound: Norharman
Species: Homo sapiens
Database: DSigDB
Evidence: PubChem bioassay activity

Targets (4):
- ROCK2 (Rho associated coiled-coil containing protein kinase 2)
- AHR (aryl hydrocarbon receptor): AhR Potency (uM) 43.3211 uM; Potency 54.5381 uM
- ABCB1 (ATP binding cassette subfamily B member 1)
- KLK7 (kallikrein related peptidase 7)
